# ZNF385A (zinc finger protein 385A)

Organism: Homo sapiens
Source: ChEA3 tissue library, muscle
Content: genes co-expressed with the factor in samples of this tissue

Co-expressed genes (300):
CRTC1, PHF1, BTBD2, ZC3H3, ADAM33, LTBP4, ATN1, SEMA3B, RAB11B, SORBS3, RAB3IL1, ZFP36L2, JUND, OSR2, MED29, PODN, SSH3, ELANE, SOD3, SOCS1, FCGRT, CD248, ENTREP3, MED16, RANBP3,
FOXF2, SGSH, NKX6-1, NPM2, SERPING1, EML3, RP5-1024G6.9, TMEM198B, FGFR1, CIZ1, ZCCHC24, PRRT1, EPHX1, CST3, MRGPRF, GRK5, TNFSF12, MROH6, CDC42EP4, TMEM240, ABHD8, NPRL3, SAMD4B, ZNF444, SF3A2,
CLDN23, CTDSP1, PALM, IRX2-DT, NTN1, GRINA, LRRN4CL, HDAC10, SH3GLB2, BICRA, MTMR9LP, LRFN3, MAPK3, CLU, NBL1, RFNG, SMPDL3A, GAA, PIDD1, CRTC2, PIP5K1C, CTSK, FOXF1, LRRC75B, SLC35E2B,
LRP3, MBD6, CD81, IGFBP4, DNM1, ZNF580, PLPP3, SPATC1L, ITPKC, TCF21, GPR137, WBP2, AC234582.1, PPP1R12C, C1S, TNFRSF14, OAF, RP11-18O15.1, CLCN7, SCAF1, FKBP8, CSNK1D, ARAP1, CYGB, GIT1,
CDIPT, PCOLCE, CIC, GDF10, MED15, RIPOR3, CTD-2021A8.3, UBALD1, NFATC4, FAXDC2, GUCY1B1, NUMBL, GPNMB, KIAA0930, ANKRD53, C1R, FGF17, VEGFB, SYNGR1, PLEKHO2, SPON2, ZFTRAF1, QSOX1, KLF4, TAF6,
HDAC7, PIK3R2, PGM5P4, MFAP4, CLIC6, CNOT3, ACKR3, TNS2, CES1, PCGF2, TCN2, ZDHHC8, ADM, IGFLR1, NR2F1, PCSK4, SAXO4, EPN1, MINK1, GSTM5, LLNLR-271C9.1, B3GALT4, CXCL12, CXXC1, TWIST2,
INAFM1, NPR2, FOXQ1, BMP4, FBRS, NLGN2, MAPK7, SUFU, TIMP2, ADGRD1, TSC22D4, ROR2, FAM167B, ZDHHC1, ANKRD33B, CLCA2, SSBP4, FTH1, PRKD2, TMEM8B, TCF7L1, DENND2A, GNPTG, SLC7A8, GPX4,
C8orf82, TPP1, GRN, MAP2K2, CEBPD, TMEM175, PRELP, FHIP2B, NOP53, RING1, SYVN1, MOSPD3, PTPN23, USP20, SCAMP4, CAMK2N1, EVA1B, MUC1, ULK1, CACNB3, RAI2, CCS, RARG, ZNF219, VPS9D1,
MED25, RIN3, PNMA8B, EPAS1, KCND1, SDK1, PIANP, GLI4, ZMIZ2, JDP2, ABR, CLIP3, WIZ, RARRES1, PTOV1, SLC16A11, IDUA, ARMH1, ZNF581, CEBPB, MMP2, RARA, SREBF1, SLC8B1, HSD17B14,
ZBTB7A, TCEA2, POLR2E, PLA2G6, LRCH4, AGPAT1, MIDN, LYNX1, VEGFD, DNAJB2, ANKRD13B, PGGHG, OLFML1, ITIH5, ZFYVE21, TAF1C, TBC1D10B, SEMA3F, TMEM119, ARHGEF25, RASL12, PMP22, MAN2B1, WASH7P, PCED1A,
CTF1, ZNF862, MICALL2, NUCB1, GRAMD4, ABCC1, RECK, ATP6V0CP3, ANKRD24, UBE2I, RTL8C, NHLRC4, TBX2, EGLN2, LDB1, CYB5R3, ACAP3, BDKRB2, PKN1, SLC67A1-AS, CPA6, MAP1LC3A, TMEM259, TMEM35A, ZNF775,
GRIN3B, RPL28, ZNF384, TEPSIN, ADAMTS8, ATP6V0C, CHI3L2, CCDC85B, INTS15, EPHB6, CPE, ROM1, BCL9L, INPP5E, RIPOR1, KMT2B, PI4KB, CBLN3, FNDC11, HEBP1, ACTMAP, MRTFA, CEMP1, EPB41L1, ZER1
